Organism: Drosophila melanogaster
Source: Gene Ontology annotations
Aspect: molecular function
Evidence codes: IBA biological aspect of ancestor; IEA electronic annotation

Genes annotated directly (3):
- Dhfr (Dihydrofolate reductase): enables, IEA; IBA
- Pgd (Phosphogluconate dehydrogenase): enables, IEA; IBA
- su(r) (suppressor of rudimentary): enables, IBA

Genes annotated directly: enables, IEA (13):
CG13667, CG15093, CG7140, CG9010, Cpr, Fmo-1, Fmo-2, Gapdh1, Gapdh2, Hmgcr, Ndf, Nos, Zw

Further genes annotated to more specific terms (1):
Dhpr

GO term: NADP binding
Binding to nicotinamide-adenine dinucleotide phosphate, a coenzyme involved in many redox and biosynthetic reactions; binding may be to either the oxidized form, NADP+, or the reduced form, NADPH.
Identifier: GO:0050661
Synonyms: nicotinamide adenine dinucleotide phosphate binding
Parent terms: is a adenyl nucleotide binding
Child terms with annotated genes: NADPH binding (1)
